Transcription factor: SNAI3 (snail family transcriptional repressor 3)
Species: Homo sapiens
Database: ChEA3, GTEx co-expression library
Content: the 300 genes whose expression follows the factor's most closely across GTEx samples

Co-expressed genes (300):
SH2B2, WAS, GPSM3, PSTPIP1, FGD3, QTGAL, RHOG, RELT, CFP, HBB, CEACAM3, VAV1, SPI1, PRAM1, PILRA, GRK6, HBA2, SCNM1, BIN2, MYO1F, C19orf38, LINC00528, NCF1B, ADAM8, ARRB2,
SNX20, XKR8, GMIP, SELPLG, LRRC25, ICAM3, TYROBP, SIGLEC7, RASGRP4, APOBR, SIGLEC5, NCF4, ZMAT5, SIRPB1, NCF2, RAC2, NCF1C, SHISAL2A, LILRA2, NCF1, DOK3, LILRB3, AOAH, RGS19, ARHGAP9,
FMNL1, MEFV, LST1, PELATON, ADGRE3, CD300LB, ZDHHC18, ADGRG3, TNFSF8, NFE2, DPEP2, LILRA1, OSCAR, C16orf54, CLEC4A, CYTH4, ARHGAP25, CD300C, TREML3P, CD300LF, H2BC4, NCR1, DYSF, TREM1, PADI4,
S1PR4, CEACAM21, HCK, RIN3, TLR9, ARL11, GRAP2, LINC00937, SHKBP1, PPCDC, FRAT2, JAML, RNF166, TBC1D10C, DNTTIP1, IL2RG, HCST, CSF2RA, TNFRSF10C, C5AR2, RARA-AS1, LSP1, S100Z, LIMD2, LAPTM5,
PIK3CG, FERMT3, FUT7, ACAP1, APBB1IP, TBXAS1, ITGB2-AS1, FBXO6, RIPOR2, TAGAP, GPR141, PEAK3, CDA, SIGLEC14, ARHGAP45, PCED1B-AS1, ZNF586, AP5B1, IGSF6, TREML2, PIK3R5, NSUN5, COTL1, R3HDM4, GLT1D1,
ARHGDIB, SUPT4H1, CD300A, FPR1, TFEB, APOBEC3A, GP9, IGFLR1, CXCR1, RGL4, MSRB1, SIGLEC9, LILRA6, C1orf162, TWF2, LPAR2, MED11, SLC22A4, CORO1A, C3orf86P, CD33, SIRPB2, GFI1B, CST7, ITGB2,
SLC16A3, FGR, NINJ2, ZBP1, VSTM1, TIPE2, RNASEK, LAT2, ADGRE2, TMEM71, BACC1, NLRP12, ITGAM, REM2, XPO6, GPR132, UBALD2, TSPAN32, THEMIS2, EVI2B, IL12RB1, BST1, SOWAHD, RPS6KA1, FCN1,
ST20, ADAMTSL4-AS1, GAPT, PTCRA, FFAR2, CPPED1, SENCR, HBD, CD53, FPR2, ANXA2R, ZNF341, H3-3A, SLC9A8, UNC13D, DOK2, ZNF787, HRH2, ARHGAP30, ABTB1, NHSL2, SCML4, MPP1, ST3GAL2, GMFG,
RCSD1, PGLYRP1, MTMR14, VSIR, PGS1, DEDD2, LCP2, FRAT1, AGTRAP, FCER1G, LUCAT1, LINC02273, CYBA, HLA-B, UBASH3A, LILRB2, B9D2, LSMEM1, IFITM2, CCR3, HCG27, JAK3, ZNF467, MXD3, CARD8-AS1,
ZNF394, TMIGD2, MPPE1, CYB5R4, SP110, TIMM17B, SIRPG, TLR1, SYTL3, ITGAX, TUBB1, DHX34, FCGR2A, SECTM1, AGO2, LINC01270, SASH3, NFE4, LINC02481, ALOX5AP, LINC00324, FAM157A, HLA-C, TRAF3IP3, VNN3P,
NFAM1, SLC12A9, DHRS13, CSF3R, DENND1C, MOB3A, CCDC22, CEACAM4, CKLF, GPR65, LRFN1, HLA-J, MIIP, FYB1, RINL, DEF6, LINC01353, HCLS1, HSPBAP1, LYN, GP1BA, NCF4-AS1, CYRIB, CD37, LINC02285,
CEBPE, TMLHE, SMAP2, ALOX5, C5AR1, IL17RA, PLBD1, CFLAR-AS1, PIK3CD, IL18RAP, CARD9, GEMIN7, CD2, PTAFR, FCGR1BP, UBXN2B, MYD88, TNFSF13B, RNF113A, PIK3CD-AS1, BORCS8, HLA-G, C11orf21, CD244, LY6G6F
